urea transmembrane transport
Saccharomyces cerevisiae S288C, Gene Ontology annotations

The process in which urea, the water-soluble compound H2N-CO-NH2, is transported from one side of a membrane to the other by means of some agent such as a transporter or pore.

Identifier: GO:0071918
Synonyms: urea membrane transport
Parent terms: is a urea transport; is a transmembrane transport
Aspect: biological process
Evidence codes: IEA electronic annotation

Genes annotated directly (1):
- DUR3 (Dur3p): involved in, IEA
